GO term: embryonic limb morphogenesis
Species: Homo sapiens
Database: Gene Ontology annotations
Description: The process, occurring in the embryo, by which the anatomical structures of the limb are generated and organized. A limb is an appendage of an animal used for locomotion or grasping.
Identifier: GO:0030326
Parent terms: is a limb morphogenesis; is a embryonic appendage morphogenesis
Child terms with annotated genes: embryonic forelimb morphogenesis (10); embryonic hindlimb morphogenesis (9); embryonic skeletal limb joint morphogenesis (3); embryonic digit morphogenesis (23)
Aspect: biological process
Evidence codes: IC inferred by curator; IEA electronic annotation; IMP mutant phenotype; ISS sequence or structural similarity; NAS non-traceable author statement

Genes annotated directly (5):
- FBXW4 (F-box and WD repeat domain containing 4): involved in, NAS PMID:10405324
- MEGF8 (multiple EGF like domains 8): involved in, ISS; IEA
- MYH3 (myosin heavy chain 3): involved in, IC PMID:16642020
- TBX5 (T-box transcription factor 5): involved in, IMP PMID:8988164; IEA
- TGFB2 (transforming growth factor beta 2): involved in, ISS; IEA

Genes annotated directly: involved in, IEA (4):
MUSTN1, PRICKLE1, SP9, TBX4

Genes annotated directly: involved in, ISS (6):
CYP26B1, SKI, HOXA11, SHH, MBNL1, PTCH1

Further genes annotated to more specific terms (30):
- AFF3 (ALF transcription elongation factor 3)
- CACNA1C (calcium voltage-gated channel subunit alpha1 C)
- CREBBP (CREB binding lysine acetyltransferase)
- CTNNB1 (catenin beta 1)
- ECE1 (endothelin converting enzyme 1)
- GLI3 (GLI family zinc finger 3)
- HDAC1 (histone deacetylase 1)
- HDAC2 (histone deacetylase 2)
- IFT122 (intraflagellar transport 122)
- IHH (Indian hedgehog signaling molecule)
- INTU (inturned planar cell polarity protein)
- MAP3K20 (mitogen-activated protein kinase kinase kinase 20)
- MSX1 (msh homeobox 1)
- NIPBL (NIPBL cohesin loading factor)
- NOG (noggin)
- OSR1 (odd-skipped related transcription factor 1)
- OSR2 (odd-skipped related transciption factor 2)
- PITX1 (paired like homeodomain 1)
- RARG (retinoic acid receptor gamma)
- SALL1 (spalt like transcription factor 1)
- SMAD4 (SMAD family member 4)
- TBX2 (T-box transcription factor 2)
- TBX3 (T-box transcription factor 3)
- TFAP2A (transcription factor AP-2 alpha)
- TMEM107 (transmembrane protein 107)
- TWIST1 (twist family bHLH transcription factor 1)
- WDPCP (WD repeat containing planar cell polarity effector)
- WNT7A (Wnt family member 7A)
- ZBTB16 (zinc finger and BTB domain containing 16)
- ZNF358 (zinc finger protein 358)
